vasoconstriction (GO:0042310)
Rattus norvegicus, miEAA, GO Annotations indirect mature

microRNAs (3):
rno-miR-150-5p, rno-miR-290, rno-miR-342-3p
